Organism: Saccharomyces cerevisiae
Source: TFLink, small- and large-scale evidence

Targets (1):
SER3

Transcription factor: HFI1 (Hfi1p)
